# Rfx5 (regulatory factor X, 5 (influences HLA class II expression))

Organism: Mus musculus
Source: RegNetwork

Targets (13):
Cd74, Ciita, H2-Aa, H2-Ab1, H2-DMa, H2-DMb1, H2-DMb2, H2-Ea, H2-Eb1, H2-Oa, H2-Ob, Rfxank, Rfxap
